KIRREL3-AS3
Homo sapiens, Enrichr library lncHUB lncRNA Co-Expression

Set type: genes whose expression correlates most with the named gene across public RNA-seq samples
Resource: https://amp.pharm.mssm.edu/lnchub/

Genes (100):
DNM1, CALM1, PRKAR1B, RGS7, CACNG8, SLC8A2, ENC1, NCS1, GRIN2B, GPRASP1, TAFA1, FBXL16, NAPB, BSN, KIF5A, LRFN2, CALM3, OLFM1, SYN1, PTPN5, MAP1A, PHYHIP, BRSK1, CAMK2A, SCN3B,
SULT4A1, SV2B, MAGEE1, HIPK4, RGS7BP, PACSIN1, HTR5A, VSNL1, CACNA2D3, CHD5, NRGN, NYAP1, RIMS3, ATP1A3, SCN8A, KIF1A, HCN1, DLG4, KIRREL3, TCEAL6, PRRT1, CA11, SNCB, PNMA6F, SCN2B,
FRMPD4, CAMKV, RFPL1, PRRT2, RBFOX1, CAMK2B, RAB3A, DYNC1I1, FRRS1L, C11orf87, SLC17A7, SYP, SYN2, ARHGEF9, SNAP91, DNAJC6, SLC6A7, GABRG2, SLC12A5, KIAA0513, DLG2, CREG2, PNMA8C, CACNG3, SNAP25,
KCNC1, NCDN, DLGAP3, PRKCG, SYT1, ST8SIA3, GRIN1, UNC13A, STX1B, CELF4, CACNA1B, IDS, HPCAL4, SCN2A, CNKSR2, PHF24, ERC2, MYT1L, CYP46A1, AP3B2, SVOP, SV2A, RAB3C, CHN1, SLC4A10
